Gene list: GOBP_LATE_ENDOSOME_TO_LYSOSOME_TRANSPORT
Species: Mus musculus
Database: MSigDB 2026.2.Mm, GO biological process
Description: late endosome to lysosome transport
Exact source: GO:1902774

Members (22):
- Vps35 (VPS35 retromer complex component)
- Chmp1b (charged multivesicular body protein 1B)
- Chmp1a (charged multivesicular body protein 1A)
- Vps4a (vacuolar protein sorting 4A)
- Chmp4c (charged multivesicular body protein 4C)
- Chmp6 (charged multivesicular body protein 6)
- Chmp3 (charged multivesicular body protein 3)
- Plekhm1 (pleckstrin homology and RUN domain containing M1)
- Vps41 (VPS41 HOPS complex subunit)
- Chmp7 (charged multivesicular body protein 7)
- Arl8b (ADP-ribosylation factor-like 8B)
- C9orf72 (C9orf72, member of C9orf72-SMCR8 complex)
- Plekhm2 (pleckstrin homology and RUN domain containing M2)
- Arl8a (ADP-ribosylation factor-like 8A)
- Arf1 (ARF GTPase 1)
- Chmp2b (charged multivesicular body protein 2B)
- Vps4b (vacuolar protein sorting 4B)
- Stx11 (syntaxin 11)
- Chmp2a (charged multivesicular body protein 2A)
- Vps39 (VPS39 HOPS complex subunit)
- Snapin (SNAP-associated protein)
- Chmp5 (charged multivesicular body protein 5)
